Organism: Caenorhabditis elegans
Source: WormBase anatomy annotations

Genes expressed here (5):
- egl-18 (Putative transcription factor egl-18): WBPaper00004833
- elt-6 (Transcription factor elt-6): WBPaper00004833
- hcp-3 (Histone H3-like centromeric protein hcp-3): uncertain, WBPaper00005281
- sup-37 (C2H2-type domain-containing protein): WBPaper00040986
- zip-8 (bZIP transcription factor 8): WBPaper00040986

Structure: ABalaapapp
embryonic cell
Identifier: WBbt:0006137
Parent terms: is a embryonic cell
